nuclear chromosome segregation
Homo sapiens, Harmonizome dataset GO Biological Process Annotations 2025

Link: http://amigo.geneontology.org/amigo/term/GO:0098813
Set type: biological process
Association: gene-biological process associations from curated gene annotations
Measurement: association by literature curation

Genes (19):
CENPE, CENPF, CENPQ, GMNN, INCENP, KIF22, KIF2B, KIF2C, KLHDC8B, LATS1, MAP1S, NDC80, SACK1D, SKA1, SKA3, SPICE1, TOP2A, TOP2B, TRAPPC12
